Gene list: Mutism (HP:0002300)
Species: Homo sapiens
Database: Enrichr library Human Phenotype Ontology
Set type: genes associated with a phenotype
Resource: http://www.human-phenotype-ontology.org/

Genes (9):
FTL, SLC19A3, ATP1A3, CHMP2B, SLC9A6, CSF1R, TBP, MAPT, GRN
